Organism: Caenorhabditis elegans
Source: WormBase anatomy annotations

Genes expressed here (81):
- pry-1 (Axin-like protein pry-1): uncertain, WBPaper00005278
- lag-2 (Protein lag-2): WBPaper00006450
- egl-38 (Paired box protein 5 homolog): WBPaper00041419; WBPaper00028559; WBPaper00046933
- lin-3 (EGF-like domain-containing protein;Protein lin-3): WBPaper00003429; WBPaper00006370; WBPaper00032452
- let-413 (PDZ domain-containing protein;Protein Scribble homolog let-413): WBPaper00004214
- perm-5 (PERMeable eggshell): WBPaper00025135
- gpb-1 (Guanine nucleotide-binding protein subunit beta-1;WD_REPEATS_REGION domain-containing protein): WBPaper00002525
- cog-1 (Homeobox domain-containing protein): WBPaper00005610 | enriched, WBPaper00065841
- egl-17 (uncharacterized protein): WBPaper00005842; WBPaper00013312 | enriched, WBPaper00065841
- B0034.1 (Glycine rich superfamily member): WBPaper00013312; WBPaper00046933
- unc-129 (BMP-like protein unc-129): WBPaper00003139
- ins-7 (Insulin-like peptide 7;putative insulin-like peptide beta-type 4): WBPaper00004623
- pnc-1 (nicotinamidase): uncertain, WBPaper00045161
- lin-36 (Protein lin-36): WBPaper00003632
- cdh-3 (Cadherin-3): WBPaper00002636; WBPaper00005842; WBPaper00013312; 2 more | enriched, WBPaper00065841
- pop-1 (Protein pop-1): WBPaper00002998
- plx-1 (Sema domain-containing protein): WBPaper00005257; WBPaper00025240
- eor-2 (EOR-2): WBPaper00005344
- baz-2 (Bromodomain adjacent to zinc finger domain protein 2): WBPaper00003499; WBPaper00003997
- pax-3 (Paired box protein 3 homolog): WBPaper00049356
- sel-8 (Protein lag-3): uncertain, WBPaper00004207
- eff-1 (Protein kinase domain-containing protein): WBPaper00040292
- src-1 (Tyrosine protein-kinase src-1): WBPaper00005681
- daf-12 (Nuclear hormone receptor HR3;Nuclear hormone receptor family member daf-12): WBPaper00004181
- sca-1 (Calcium-transporting ATPase): WBPaper00004551
- mab-20 (Semaphorin-2A): WBPaper00003939
- dre-1 (F-box domain-containing protein;F-box protein dre-1): WBPaper00029151
- toca-1 (Transducer of Cdc42-dependent actin assembly protein 1 homolog): WBPaper00052883
- cht-3 (Chitinase-like protein C25A8.4): WBPaper00005281
- sqv-4 (UDP-glucose 6-dehydrogenase): WBPaper00005541
- eor-1 (C2H2-type domain-containing protein;Zinc finger protein): WBPaper00005344
- smp-1 (Sema domain-containing protein;Semaphorin-1A): WBPaper00025240
- ins-4 (putative insulin-like peptide beta-type 1): WBPaper00004623
- mrp-1 (ABC-type glutathione-S-conjugate transporter): WBPaper00002619; WBPaper00026626
- spc-1 (Spectrin alpha chain): WBPaper00065564
- par-3 (PDZ domain-containing protein;Partitioning defective protein 3): WBPaper00024262
- rcan-1 (Calcipressin-like protein): WBPaper00005829
- rfl-1 (NEDD8-activating enzyme E1 catalytic subunit): WBPaper00033469
- unc-70 (Spectrin beta chain): WBPaper00065564
- ser-4 (G-protein coupled receptors family 1 profile domain-containing protein): WBPaper00054725
- csk-1 (Serine-threonine/tyrosine-protein kinase catalytic domain-containing protein;Tyrosine-protein kinase csk-1): WBPaper00005681
- evl-20 (ADP-ribosylation factor-like protein 2): WBPaper00005256
- fos-1 (Transcription factor fos-1): WBPaper00043890
- sur-2 (Mediator of RNA polymerase II transcription subunit 23): WBPaper00002286
- nck-1 (NCK (Non-Catalytic region of tyrosine Kinase) adaptor protein family): WBPaper00038275
- sma-1 (Spectrin beta chain): WBPaper00065564 | enriched, WBPaper00065841
- unc-31 (Calcium-dependent secretion activator): WBPaper00030754
- sqv-1 (UDP-glucuronate decarboxylase): WBPaper00005540
- egl-18 (Putative transcription factor egl-18): WBPaper00005609; WBPaper00006429
- daf-6 (SSD domain-containing protein): WBPaper00025237; WBPaper00046933
- gsa-1 (Guanine nucleotide-binding protein G(s) subunit alpha): uncertain, WBPaper00002864
- ubq-2 (Ubiquitin): uncertain, WBPaper00002284
- cdf-1 (Cation diffusion facilitator family protein 1;Zinc transporter 1): WBPaper00005255
- let-60 (Ras protein let-60): WBPaper00003049
- pepm-1 (Aminopeptidase N-like N-terminal domain-containing protein): WBPaper00013312; WBPaper00032452; WBPaper00046933
- dab-1 (PID domain-containing protein): uncertain, WBPaper00006219
- alx-1 (Apoptosis-linked gene 2-interacting protein X 1): WBPaper00026869
- nas-37 (Zinc metalloproteinase nas-37): WBPaper00024579
- bam-2 (Neurexin-related protein bam-2): WBPaper00006123
- dpy-31 (Zinc metalloproteinase dpy-31): WBPaper00024637
- unc-73 (CRAL-TRIO domain-containing protein;DH domain-containing protein;Rho guanine nucleotide exchange factor 26;Triple functional domain protein): WBPaper00003027
- daf-3 (Smad protein daf-3): uncertain, WBPaper00002915
- apx-1 (Anterior pharynx in excess protein 1;Delta-like protein;EGF-like domain-containing protein): WBPaper00006450
- vang-1 (Vang-like protein): WBPaper00032129
- lin-25 (Protein lin-25): WBPaper00003330
- riok-1 (Serine/threonine-protein kinase RIO1): WBPaper00045385
- itr-1 (Inositol 1,4,5-trisphosphate receptor itr-1): WBPaper00003693
- npax-2 (Paired domain-containing protein): WBPaper00029055
- sel-2 (Putative neurobeachin homolog): WBPaper00028987 | uncertain, WBPaper00005281
- vab-23 (C4H2-type domain-containing protein): WBPaper00040292 | enriched, WBPaper00065841
- tat-2 (Phospholipid-transporting ATPase): WBPaper00032240
- vab-10 (Calponin-homology (CH) domain-containing protein;GAR domain-containing protein;Microtubule-actin cross-linking factor 1;Nesprin-1;Spectrin beta chain): WBPaper00065564
- sax-7 (Fibronectin type-III domain-containing protein;Neuroglian)
- nid-1 (Nidogen): WBPaper00004414
- grl-31 (Ground-like domain-containing protein): WBPaper00028754
- dsl-1 (Delta-like protein dsl-1): WBPaper00006450
- lin-11 (Protein lin-11): WBPaper00004906; WBPaper00005954
- sqv-7 (UDP-sugar transporter sqv-7): WBPaper00005540
- lin-29 (C2H2-type domain-containing protein;Zinc finger transcription factor lin-29): uncertain, WBPaper00002521
- gly-2 (Alpha-1,6-mannosylglycoprotein 6-beta-N-acetylglucosaminyltransferase): uncertain, WBPaper00005377
- mig-2 (Ras-related C3 botulinum toxin substrate 1;Signal recognition particle protein): WBPaper00002878

Genes expressed here: enriched, WBPaper00065841 (394):
prg-1, col-109, pno-1, lon-3, F35D2.3, spd-5, R12E2.15, dgn-1, dbd-5, Y46G5A.7, col-110, T19C3.2, C04G2.14, lin-12, ptr-18, sth-1, T12G3.4, col-167, F44E2.4, T25G12.11, nol-58, cpg-22, col-157, F33A8.7, garr-1,
col-117, gmap-3, dbd-13, sqt-1, cut-2, Y64G10A.7, col-77, K01D12.9, col-104, K02E11.10, rpl-7A, col-138, C10A4.9, suro-1, mua-3, ZK154.1, vig-1, F01D5.6, R11H6.4, F49E2.2, puf-12, col-10, ptr-16, F13B6.1, Y102A11A.5,
Y79H2A.2, Y47D7A.13, F07E5.5, eef-1A.1, sem-2, ptr-4, nhr-25, R07E5.4, lips-3, eif-6, col-60, bus-5, bli-1, bus-4, nlp-25, bus-24, hhat-1, T06A4.3, grl-16, nol-56, fkb-4, C37C3.17, F19G12.9, rpl-4, col-97,
T16G1.2, ZK180.5, lips-9, F14B8.6, clec-180, C26B9.3, F19G12.10, sym-1, mnm-2, col-38, T06D8.10, F43C1.5, T09B4.8, col-133, klp-19, Y47D7A.15, bli-6, R10E11.9, rps-2, grl-7, grd-6, wrt-2, ZC513.2, F26E4.7, C02E7.7,
dohh-1, F56D3.1, col-145, col-162, dbd-3, Y36E3A.2, col-113, fbxc-39, egl-43, eri-7, gpa-17, bed-3, lars-1, nst-1, Y53F4B.27, C29F9.6, R12E2.14, R74.2, mom-2, C06G1.1, T21C9.9, F14B8.5, abu-12, E01G4.6, lips-7,
nas-38, F58E6.13, igcm-3, F56C9.8, eef-2, col-88, sqt-2, btbz-2, C53H9.2, ssb-1, R12E2.7, grwd-1, C36A4.14, sto-1, col-3, col-63, Y43B11AR.3, rpl-17, ZK180.6, F53C3.8, tsp-17, cest-17, pals-26, C30H6.5, gfm-1,
adt-1, spp-13, herd-1, B0393.5, rpl-28, F32D8.7, col-155, C04G2.10, utp-20, F14F7.5, duxl-1, sqt-3, col-154, F53F1.4, F14F7.7, col-91, B0284.5, npp-3, linc-19, F23C8.7, Y48G8AL.16, nog-1, byn-1, dpy-13, col-169,
lgc-21, Y48G8AL.12, C24H12.4, dbd-15, phy-2, rrp-1, fib-1, anr-37, tag-297, gad-2, ipla-5, ram-2, col-125, dbd-19, rps-6, col-115, C02E7.6, C50B6.9, T02G6.10, col-166, zmp-2, col-73, C36B7.4, nol-53, lon-8,
col-182, lact-8, col-175, ugt-31, Y38H6C.16, C14A4.7, agmo-1, txdc-12.1, grl-5, col-49, dkc-1, R07E3.6, drr-2, col-130, T06G6.6, dpy-4, T17H7.7, K09E9.7, ham-1, irk-2, T06E6.1, F19B10.10, subs-4, rpl-5, rol-8,
efl-3, col-111, F33D4.6, C39B5.2, ngp-1, F36H9.5, col-65, rpl-23A.2, oac-46, mab-7, col-90, K08C7.4, abce-1, rpl-6, col-71, T19A5.3, col-58, rpl-15, mut-14, col-79, gtnt-1, ZK1025.3, C52G5.2, ptr-1, col-41,
C35A5.11, trm-1, F15D4.5, H23N18.5, tag-151, tba-4, pgp-5, R02E4.3, K06B9.6, H09G03.1, F58D5.2, fbxc-6, nmgp-1, F01G10.10, col-161, B0403.5, col-120, H42K12.3, abu-13, gldi-1, C15C6.1, fbxc-40, W02F12.8, ckb-3, F59B2.8,
C02F4.4, rpl-11.2, M03F4.6, C06B8.7, bop-1, sqd-1, C26F1.1, Y48G1BM.6, aagr-4, wrt-6, col-170, H10E21.4, C17E4.11, col-107, rol-6, nlp-30, fbxa-11, afd-1, F15B9.8, W04C9.4, swt-5, mlt-8, col-12, nas-30, ZK84.1,
fbxa-115, mlt-10, col-168, mcm-6, Y18H1A.9, col-14, col-180, ZK899.2, ten-1, cpg-7, rol-1, lpd-6, F53F4.11, col-17, C49G7.14, rpl-18A, C39B5.5, nap-1, dbd-8, vab-2, ZC204.14, F43G6.4, hlh-2, hog-1, H16D19.5,
cpn-2, set-10, K02E7.6, mars-1, W04A8.4, sups-1, grl-15, col-173, ZK662.6, F10D11.6, wrt-9, col-144, best-15, rbd-1, F46C8.8, F54D1.6, set-19, T01B7.13, dao-5, moc-5, col-156, lelo-4, acn-1, R03H10.6, exc-6,
grdn-1, qua-1, gtnt-16, H03E18.1, nucl-1, kars-1, rrsr-1, gpn-1, rps-7, cki-1, idpp-5, col-13, Y23H5A.8, F58B3.4, T06G6.4, wrt-4, mlt-11, Y105C5A.14, dpy-5, gip-2, cdl-1, K02E7.5, K02E10.6, col-48, ppm-1.G,
bli-2, H06I04.3, mlc-7, C49H3.16, lpr-7, prmt-1, set-20, gei-14, gly-6, acdh-6, fbxb-101, C06E7.4, K07A1.13, F41F3.3, lpd-7, mlt-9, sptf-2, Y48A6B.3, Y17D7C.6

Structure: vulF
adult vulval toroid cell, F, formed by fusion of precursors of lineage names P6.papl, P6.papr, P6.ppal and P6.ppar.
Identifier: WBbt:0006768
Parent terms: is a vulval cell; is a syncytium
